# lymphoid lineage cell migration into thymus

Organism: Danio rerio
Source: Gene Ontology annotations
Aspect: biological process
Evidence codes: IGI genetic interaction; IMP mutant phenotype

The movement of a lymphoid lineage cell (also called a lymphoid lineage restricted progenitor cell) into the thymus. Lymphoid lineage cells enter and exit the thymus several times as part of this process.

Genes annotated directly (6):
- cbfb (core-binding factor subunit beta): acts upstream of or within, IMP PMID:29343500
- ccl25a (C-C motif chemokine ligand 25a): acts upstream of or within, IGI with ZFIN:ZDB-MRPHLNO-071113-1, ZFIN:ZDB-MRPHLNO-121001-4 PMID:22342843; IMP PMID:22342843
- ccl25b (C-C motif chemokine ligand 25b): acts upstream of or within, IGI with ZFIN:ZDB-MRPHLNO-071113-1, ZFIN:ZDB-MRPHLNO-121001-6 PMID:22342843
- ccr9a (C-C motif chemokine receptor 9a): acts upstream of or within, IMP PMID:26300447
- cftr (CF transmembrane conductance regulator): acts upstream of or within, IMP PMID:33951474
- irf4a (interferon regulatory factor 4a): acts upstream of or within, IMP PMID:26300447

Identifier: GO:0097535
Synonyms: lymphoid lineage restricted progenitor cell migration into thymus
Parent terms: is a lymphoid lineage cell migration
